# MTA3 (part 2 of 4)

Organism: Homo sapiens
Source: Harmonizome dataset ENCODE Transcription Factor Targets
Set type: transcription factor
Association: target gene-transcription factor associations by binding of transcription factor near transcription start site of gene
Measurement: transcription factor DNA-binding by ChIP-seq

metastasis associated 1 family, member 3.  (NCBI Entrez Gene Database, 57504)

Genes, continued:
PLD4, SNORD42A, IVL, AGFG1, SLC30A9, CPNE2, SEC61A2, SPATA32, COIL, GTSF1, MIR181A2HG, FOXO3, VPS53, FARSB, MED17, CDPF1, UBA52, ZFAND3, MRPS25, EIF4H, MATCAP1, DDX54, COL19A1, PPP4R2, KIF2A,
GGNBP1, POC1A, CCDC127, CD38, ZBTB34, PLIN3, PFN2, KAT8, RFC2, SH2B2, H4C8, ANK2, PEX12, FBXO33, HAVCR2, VDAC2, PCNP, LAG3, ATG16L2, PIP4P1, TTC22, MPG, PIGL, INTS2, ZC3HAV1L,
HENMT1, CTSA, PRKAB2, COPS4, THSD1P1, FABP5, HNRNPH1, DZIP3, CENPB, DENND2D, PMM2, POLR3K, ATP6V0C, RAVER1, YTHDF2, TAF6L, LOC643770, VWA1, PIGX, TASOR2, CDK7, PKMYT1, MNX1, TMEM135, LOC100130451,
SYCE2, PABPC1, MIR155, NFE2L2, ZBTB4, OTUB2, SLC35A3, BPNT1, CENPT, KIF15, RSL1D1, SH2D3A, ANAPC7, NCAPD2, COPS6, ATAD3A, CTDSP1, MS4A14, CCDC126, PPME1, PHIP, UBR3, NME3, BTG1, CLIP2,
BCL2L2, EPSTI1, FKBP11, TXNDC17, GCNT2, SSRP1, CDC42BPG, SYT12, ABHD14A-ACY1, BCAR3, PUSL1, BCL2L12, TIMM17B, POLE2, RIGI, SPTAN1, NFKBIA, NCF4, BCL6, KHK, ANKRD9, ATN1, DDX27, BRWD1, LMO2,
SLC9B2, PLA1A, PSMB7, POLR2G, POLR3G, FBXL4, MIR4531, NRXN3, WIPI1, CSNK1D, MTFR1L, GTPBP8, PPP4C, SH2D2A, GANC, COPB2, ANKRD33B, SSR1, NICN1, SNORD12C, ANKHD1-EIF4EBP3, HIRIP3, BRMS1, PTPN4, TMEM138,
ADSS2, ZNF114, CCNL2, SREBF1, DOCK2, RPRD1A, DICER1-AS1, NDUFB11, H2BC21, CHCHD2, NIPSNAP3B, MCCC1, ZKSCAN5, DDX12P, UBL3, TMEM121, IRF2BP2, HIBCH, GCA, FAM120A, MIR497HG, MAPKAP1, POC5, FGD2, CCDC39,
TPP2, PIGT, HLA-DQA1, GSTO2, DCAF6, MAP3K11, EXOC1, RAB3A, CTH, SHLD1, KLHDC1, ZKSCAN2, TEDC1, MED8, TARS1, MUC1, ELMOD3, EFCAB14, MTRF1L, SLC48A1, EEF2K, MBP, MIR4666A, DDX60L, RCOR3,
BET1, COLEC11, PNPT1, EDC3, HNRNPUL2, TBL1XR1, UGDH, PJA2, NUP85, DNAL1, UPP1, PDHX, MXI1, HPDL, HSPA9, RIN1, AKT1S1, MAP2K5, CLP1, HECTD2, GATAD1, G3BP1, CLDN6, TMEM9B, UBAC2,
SLC41A3, CCNH, ACVR2B, MED30, RNFT2, TBC1D9B, PNPLA2, VGF, STX16-NPEPL1, SLC29A3, JAG1, LCK, KMT5B, RBBP6, MAP3K3, B2M, SLC25A36, LENG8, OTUD4, PALS1, MYO9A, CBFB, KLHL36, THOP1, EPB41,
SLC4A1AP, TOP1, SGF29, TSSK6, STX5, TBC1D4, HADHB, BZW2, SAR1B, XKR9, GLIPR1, ZFP30, NR3C2, SLFNL1, MIR4734, LOC100507462, ANO5, LOC100132352, SCLY, LAT2, C5orf52, SENP2, LINC00471, ALG12, CDK2AP2,
CREBRF, PRAM1, MIR4278, CCDC110, POFUT3, TRIP13, PLK1, NOTCH2, H1-4, ALG14, SNORD45A, KLF12, CCP110, SAMD15, NECAP1, MIR20A, CYB5A, FBXO3, COX15, C12orf60, ST20-AS1, RAB9A, COPS7A, PRDM8, AKIRIN1,
AXDND1, PRMT2IP, AIFM2, ZFR, RAP2C, TTC39C, LOC100288842, LYSMD3, XPO7, PLCG2, CHRM1, MANEAL, MIR29B1, MAP3K12, DDX24, GIMAP6, H2BC6, UTS2B, CCDC85B, UBA1, INTS11, RUNX1, EIF4A1, RNF34, TALDO1,
PRDX4, SRSF11, CLASRP, FIMP1, TDRKH, GSR, TMED8, RAMAC, INPPL1, SNORD105, NFYC, PDCD7, ADGRL1, DUSP14, GAL3ST4, FZD3, ZBTB41, WDR45B, EIF4G3, CCR6, RPL17, CLPTM1L, YJEFN3, ITM2C, TULP4,
NUP50, MEIG1, SYNCRIP, ZMAT3, LOC90784, NDC80, NADSYN1, PYCARD, MIR3175, FRMD8, IFT57, SNORD76, HTT-AS, CTDSPL2, TDP2, RRP1, RHOC, MPPE1, SHPRH, FBXL12, PRKAG1, JUND, DGLUCY, NBAS, NAP1L4,
RPL8, RPS29, LOC100507557, NIPAL3, L2HGDH, SNX5, MED18, AEBP2, TIPE2, GPR34, SDHAF2, LUC7L3, MTCH2, TIMM22, PRKAA1, GABARAPL1, GARIN5A, GDPD3, BRI3BP, C19orf47, KLF10, CFAP97D1, TOR2A, SIRT6, TRMT5,
CWC15, CA5BP1, MDH2, NAA25, DNAJB1, USF1, LYRM7, EEF1A1, MIA-RAB4B, VMA22, ATP5MC2, TIAL1, FAM53C, TMEM65, SYMPK, H4C2, LRRC46, NSD2, FOXD2, DCTN5, ATRX, GNRH2, OSGEP, CHEK2, PUM1,
SPRED1, CCDC157, BCL6B, SLC25A15, BCL2, MAFG-AS1, NEIL1, COPE, SNORD74, PRMT9, PLAC8, KPNA1, SLFN12L, CCT8, CD1D, EXOC3L1, MIR497, COX6A1, ADH5, LGALS1, ATOX1, EXOSC3, MBNL3, PRR19, TSLIG3A,
ATG9A, TRIB2, LOC100130691, SLC25A46, EIF2S2, JHY, ZFHX2, ZNF219, LTN1, ELOVL5, NOC4L, MIR3613, RAB2B, ARF4, RABGGTA, CCDC159, TMEM63B, PPP2R2A, FOSL2, CCDC150, LEMD2, PPP5C, ASXL2, TSPAN14, CALHM1,
GPATCH3, FUCA2, UQCC3, SOD1, SIRAL1, TRMT1L, CNR1, CAMKMT, PRKCE, CSF3, VPS8, SLC30A5, SNHG10, TAF9, CAPN10, TRAPPC6A, CDH17, ANKRD31, DORIP1, AOC2, MDM4, H4C1, DYNC2I1, RTEL1, MPLKIP,
FRA10AC1, MTF1, MTX2, RPUSD4, CCDC138, MTFR2, DCAF4, RAB15, TLE5, PI4KA, ATP6V0A1, MARK2, RNF122, ODF2, LUC7L, SNORD17, FLJ21408, MRPL33, RNF214, PARP9, KCTD5, SH3RF1, MYL12B, PPP1CA, TMEM126A,
N4BP3, DMTF1, FUT8, DNAJB4, LSM4, IL12RB1, COX18, ITGAX, HOOK2, NT5DC3, YBX3, BAG3, MIR92B, DNAJC4, SLC12A9, STK40, CPPED1, UBC, WDPCP, CRYZL1, RABL2A, USP11, CTNNBL1, LOC81691, ACAP3,
CHCHD3, EGLN3, RAB4B-EGLN2, MIIP, CCDC141, NAGPA, NPR1, LOC100128076, ERCC1, ZC2HC1C, PLOD3, ACP1, RSBN1, LY6E, IK, ZHX1-C8orf76, ABHD17B, GET4, ZNF395, TMEM267, DDX1, EIF4E, SOCS1, MIR1282, BATF3,
GPATCH2, TRIM17, SWT1, METTL4, ISCA2, PDIA5, MIR3188, PRORSD1P, ARSK, DUSP11, TMEM38B, MRPL41, CERS2, CHMP1B, COX5A, MRPL58, IPO8, SOCS3, H3C13, TXNDC9, KREMEN2, ICAM4, GCC1, PLA2G15, MAST2,
GALNS, MRPL57, COL4A3, G6PD, TDG, ACTB, TRIP6, BOLA1, ARF6, KIF9, FPGS, LRIF1, NID1, MIR3143, PTK6, NDC1, XRN1, MSTO2P, PRXL2B, SLC50A1, SEC24C, CDC7, ANO6, POU2AF3, FAM114A2,
CFAP57, NUDT16L1, BLOC1S3, ERLIN1, LRRC23, POT1, MIR3190, AUTS2, LINC00324, LOC100287944, IDI2-AS1, ARHGEF12, COX7A2L, LOC646862, CBFA2T2, CYLD, SP140L, RBM4B, KLHL10, LINC02909, MTMR1, PPM1K, AMDHD2, CYFIP2, MEF2A,
VPS36, NABP1, C19orf73, SLC6A20, CMAHP, RPP38-DT, CHPF, ASH2L, BCKDK, ITGB1, COPG2, CDK5R1, ISY1, GSAP, GCC2, ADISSP, VAT1, ANKRD37, BACH2, FUOM, UPK2, SDHAF3, SNORA10, TMEM43, SPINDOC,
CARD11, SNORD81, CPNE1, TUBE1, LOC391322, CCDC93, BCAS3, SLC25A51, TANGO2, ARMCX3, RGS5, EGR2, SMIM3, SEPTIN6, BOLA3, SIAH1, UNC119, RNU12, MIR658, SNORA63, PDIA4, PABPN1, NEUROG2, PA2G4, CARHSP1,
FAM216A, ARL9, CENATAC, ATP6V1A, PCMT1, FTSJ1, HDAC2, PHC3, C8orf76, CASP3, SAMSN1, CCR9, TMOD3, SUOX, NUDT22, RMRP, MGST3, SIVA1, RHBDL1, ERBB2, YIPF6, INKA2, SUGCT, NUDCD1, SPDYA,
SSU72, DFFA, ATP1B2, ZBTB10, DNMT3B, DNAJB9, RBM42, ZNF217, MIEF2, WASHC4, CDKN2C, CHAMP1, FRS2, SNRPE, ART3, SH3BGRL, PDXP, BMP1, SGMS1, SNORD100, HSPA1L, MIR4727, ACY3, REEP6, RESF1,
NXPE3, MC1R, NUDT2, MAPK7, H2AZ1, ZBTB49, DDX50, ENO2, DHRSX, PIP5K1A, EDN1, SLC2A6, FFAR2, SMYD4, PDK1, IDS, SNRNP35, RFX2, RPL23, CENPBD1P, MIR212, ACAD8, FAM174C, HNRNPA3, DESI2,
DNAH7, BAG5, PPAT, SNRNP25, BLCAP, SHOC2, CYS1, CLPX, PATZ1, HERPUD1, TMEM120A, ZNF254, DEAF1, SLC2A11, TMEM208, FAM218A, PGS1, COL4A4, TNPO3, VTRNA1-2, GUSB, DUS1L, POLRMT, HACL1, S100PBP,
SAMHD1, CFDP1, MIR639, RTEL1-TNFRSF6B, TPST2, TOX2, KRR1, BRPF1, THAP6, LOC646903, SH2D5, SPIN4, RNF216P1, ARL8B, RPL30, LOC728024, TUG1, ACYP2, SHFL, PSMA7, ADO, SYCE3, SPG7, ATP10D, RCC1,
RAB29, AEN, PKIG, DHPS, CSKMT, MIR933, NDUFS1, GPR137, FFAR1, SDHAF1, SCNM1, EGLN2, KHSRP, RPL35A, MPHOSPH8, CHTF18, CENPN, NDUFC2-KCTD14, FAS, SEPTIN7P9, ABCA7, ARL8A, USP30, PHTF2, G2E3,
ECHDC3, NRROS, H1-2, RCE1, CYTH1, TMEM168, FOS, GLA, RPL5, GSPT1, CNBP, KDM5B, DLAT, TPCN2, RRP12, NLRP1, FOXM1, TRIM68, ZFAS1, CREBZF, PAK1IP1, SNORA37, NOTCH1, EXTL2, CSTPP1,
SEC61B, C2CD3, SDHAF4, LSS, KCTD18, RHOBTB3, SBF1, SFMBT2, HMHB1, MALAT1, TMED7-TICAM2, UQCC1, RAB3D, COMMD10, MPHOSPH9, DSTYK, ZNF253, SIKE1, LENEP, SLC6A9, RBP5, TNIP2, APBA3, TARBP2, CCT7,
MARCKS, MCM3, ADNP, SRPRA, GPATCH11, TLR1, FCHSD1, CCDC97, IFFO1, RPPH1, ACOX3, CRKL, IFITM2, PPP1CC, PSORS1C2, FAM50A, FOXRED2, STK36, RAD54L, TPT1, TMEM238, ENDOV, ATXN10, CTF1, LOC100506804,
KCNH3, RIDA, MGAT4A, SAP30BP, ADAM15, TOP3A, MDS2, DOLK, FAM111A, DNAJC9, TTC3, SMAD7, PNRC2, CKAP4, MED12, TMEM198B, TNFRSF17, WBP2NL, TMEM184B, MIR423, SEC14L1, HBQ1, EME1, SAFB2, LOC100507217,
EXOSC8, APOM, EFCAB13, MIR4707, PTPRC, WAS, LOC284632, POLR1B, GIN1, ATP23, TMEM222, NCEH1, GORASP1, FGF11, PRPF40B, FTH1, ZC3H6, RAB3IP, PHF13, H1-5, CYSRT1, ARAP2, GMPPB, TMEM132A, ACAP1,
TTC21A, SLC5A3, HDAC11, AK3, TCIRG1, GMPS, GARRE1, RPGRIP1L, BIN2, UTP25, RAB34, USP22, IDH2, ING5, NASP, CARMIL1, ARHGEF3, ATG3, LRRCC1, SLC38A9, SLC25A28, CCDC71, PTHLH, CORIN, PUM3,
PTER, DPH1, BIRC2, SNAP29, CUTC, USP28, SLC25A5, TCF12, ARHGAP5, HVCN1, CDH24, LIMD2, ST8SIA4, LATS1, AP3M1, FANCD2, FAABTP, HAUS2, LRRC59, CCND3, KCNN1, ELOF1, SPAG5-AS1, SEC23B, CHMP5,
SLC2A5, CNOT7, GDI1, CXXC5, DRC3, DAAM1, DUSP12, MIR4716, TEX264, MNS1, GLT8D1, RELL2, SRSF3, HES3, ELOVL1, CCDC59, GBP4, UBL7, LOC100288846, IFNGR1, CYSTM1, AGAP11, ZC3H7A, ACACA, EIF2B4,
NSRP1, MIR185, RPF1, ARHGAP30, OGFOD1, DOK3, YIPF1, TARDBP, CAMSAP2, NSUN2, TRABD2A, TBC1D32, MSC, IKZF3, BBS4, KIFBP, WRAP53, ABLIM2, RANBP10, NELFB, SRCAP, GTSE1-DT, MAP3K10, AMPD2, TMEM41B,
NIPAL2, ADA, ZNF268, SLC35H1, SELENOH, SNIP1, MGRN1, IMPDH2, RYBP, GALNT2, C3orf38, CCR1, CISD3, GLIPR1L1, POM121, DALRD3, GOLGA4, ERAL1, MIR2861, SCARNA12, LILRB1, RNF123, LOC100132891, CD80, GPD1L,
XIST, LRRC37A3, CCSER2, ZNF140, LOC440700, PPP2R1A, EDEM2, EBI3, CLMN, KIF13B, HSP90AA1, THAP8, ADSS1, MIR4750, SMIM13, GPKOW, FAM110A, USP47, GRB2, MKRN1, OSCAR, SOCS4, CDC34, IFT38, MMP9,
LOC286190, SLC39A6, CASP7, NRIP1, KMT2C, KMT2D, SNORA70, FAAP24, MIR4462, MPND, LRRC49, CRIM1, FAM3A, CDS2, MCM8, EXT1, FAM3C, DMAP1, ZC3HC1, ARAP1, LMTK3, ATG7, NT5C, TSPAN31, FAM184A,
FPGT-TNNI3K, METTL1, PNMT, CRAT, NTPCR, LRRC8C-DT, ITPKA, PGAP1, CDK5, MBOAT7, CPD, TRAPPC8, SNX9, STUB1, TIMP1, SUPT6H, ITGA4, CEP164, ZNF470, SCAMP4, HAUS8, RASSF5, DECR2, CNR2, ILK,
RNF113A, ITGB1BP1, PRRG2, ZFP62, VCL, LPCAT4, TMEM39B, SOX4, TMEM79, DCAF8, DR1, DCAKD, DYNLT2B, CABIN1, NFATC1, CYP4V2, LOC100132356, ABCB7, SLFN5, HIGD2A, GFER, HLA-DRB5, GET3, CEBPG, PPP1R3E,
FAM53B, PRR29, ABCF2, EPRS1, GLMP, UQCC6, CNTROB, RNF10, DDX46, SNHG1, CEP131, GTF2F2, CUL5, DTX4, DEMA1, HIF1AN, VPS26A, ZER1, FKBP8, SHCBP1, NR1D2, HIVEP3, TMA16, CEP57L1, NCOA6,
PI4K2B, MIR3150B, GLYCTK, AHI1-DT, ARMC8, KLC1, YAE1, TMEM131, NCAPG2, KIAA1143, AGPAT2, CALR, GMCL1, ZFC3H1, ZDHHC18, TBC1D22B, RALY, RPP30, NELFA, SRRD, PGAP6, SREK1IP1, SAMD4A, LOC100505658, ZKSCAN3,
CDCA7L, RRAGD, SUPT7L, GMFG, RASA2, ENDOG, ARFRP1, TRIM33, CGRRF1, RWDD4, GPCPD1, RALGAPA2, CNDP2, RINL, LOC100129046, CHKA, C1orf52, ZDHHC14, FZD4, RBBP8, ZNF416, SRRT, ZKSCAN1, HLA-E, RABGGTB,
YIPF3, HOMEZ, SNORD88A, COX19, METTL5, RMND1, H2BC8, EFEMP2, PPWD1, KANSL2, FAM151A, PBK, CENPV, CHCHD1, CYP27B1, BTG2, PPCS, CIAO2B, ANKIB1, USF2, INTS6, TMEM160, MCUB, SLC7A6OS, SNORD42B,
ACER3, FOXK1, MPI, GUSBP11, RBM4, H3C4, SLC25A32, ATF7, NDUFA8, TLR10, MMP14, FHOD1, DYRK3, SMCO4, SDHC, ECHS1, TBC1D7, EDN2, SKA2, FKBP15, EPM2A, RPF2, ICMT, SOCS6, MRRF,
PRR18, DENND10P1, CDT1, MIR3925, XPR1, CD40, CHCHD6, RPL7A, SIT1, ATP5F1B, GIMAP2, CTIF, TUBD1, INPP4A, SLC1A3, FOCAD, UST, ZC3H12C, APTX, ATG101, FOSB, GTF2B, RBM17, TOP1MT, LARP4,
TAS1R1, TMEM68, RPS16, MIR1539, EIF2D, SNX15, CLTB, RBM25, FCSK, GPD2, ZNF345, ALDH3A1, FKBP14, TONSL, SYDE2, PEG10, MYO18A, CIAPIN1, DDX47, PLEKHM2, POGLUT2, GMNN, METTL17, XPO4, TK1,
ZNF337, MIR4469, SLC38A1, TASOR, MIR29C, TMEM115, UBXN7, TSC22D2, WNK4, SLC37A4, ZFYVE16, GTF2E1, MRPS23, ACTN4, USP36, TKT, UBXN11, MIR3202-1, PGRMC1, ST13, CPNE3, MEGF9, CHST11, LAP3, CLN6,
C1D, SPC24, CEP350, XRN2, H2AC4, GPR84, MAP2K2, STT3A, SHB, AQP11, REST, RIC1, RHPN2, NIBAN3, MIR661, LGALS2, RAD51D, USP7, ZNF875, GPAT4, ACOT8, RPL10, PEX3, COMMD5, NDUFC2,
TRAF3IP3, SLC18B1, SNORA21, RPL35, HARS1, NKD1, BPGM, GTF2A2, TGFB1, HSF5, ICAM1, ICE2, SACM1L, PTPRCAP, RASSF2, MAP2K1, CREB3, POLR3H, TYW3, MSH6, TSPAN17, CPEB4, OR4D11, MRPL40, RAB4A,
SLC35A1, CFAP68, MALT1, ENKUR, ELP4, EPHB1, GTF3C6, POU2AF1, POM121C, TMX1, MIR548C, GATAD2A, B3GALT6, CD63, NCOA7, PSMD6, ACOT2, P2RX7, ANG, VCP, NOL6, MIR4708, OS9, SNHG4, ATP1A1-AS1,
FBXO7, VWCE, LINC02908, GLIPR2, RHBDL3, DSCC1, C2CD2L, SYTL1, SNORD43, GABPB1-IT1, CS, MICOS10-NBL1, DYNC2I2, DDX6, SRCIN1, DHRS4L1, BCL3, MISO1, H4C12, CERS5, GFPT1, KDSR, ATR, CA2, STK17B,
BYSL, SPATS2L, SERPINB8, SUGT1, MIR484, DDRGK1, NOP14, GTF2F1, REPS1, MED24, TNFRSF6B, ITGAL, PMS2P4, PEX19, TMED1, RNU4ATAC, LOC100506548, TAB1, NECAB3, ELL, NACC1, TMEM223, STOM, TMEM140, KLC4,
LDHA, RAB27A, PAIP1, ZMYM4, HDAC5, SSH2, SLC35A5, ATG13, RPL39L, TSN, SPATA33, TBXAS1, TOLLIP, ARID1B, NUMBL, NEURL4, ARMC6, LOC256880, SFI1, DCUN1D5, RIOX2, SCCPDH, KBTBD7, SRP68, EFCAB12,
SEMA4F, PEX14, SMPD4, NDUFA9, N4BP2, B3GALNT2, R3HDM4, IFT70B, HSPA5, CDC5L, WDCP, CTPS2, PABPC4, SLC20A1, SUPT20H, GALNT7, TWF2, GINS2, LZTS2, SNAI1, KIAA1549, MOB4, IGF2R, RNF24, MIR3939,
RBBP7, ARHGAP1, SAP30, PUDP, GALC, ELL3, ANKRA2, SLC27A5, RPS6KC1, CALR3, PCCA, PTMA, SF3B2, RNH1, NUBPL, RALBP1, IFNLR1, TMED7, PABIR1, SEC16A, POLR1A, MRPL3, RB1CC1, OTUD1, IFT56,
DNAJB11, WASHC5, DNAAF4-CCPG1, LZTFL1, TAF8, CRYBG1, RINT1, SIRT4, EML2, ATP13A1, ASB8, TSG101, CIART, BEND3, MCRIP1, COPA, SNORD48, IPO11, DHX58, SMIM15, PIK3AP1, SLC16A11, C1QBP, GRAMD1C, SRM,
SRBD1, CCPG1, APEX1, APPL1, ZNF425, MRPS9, SRR, RPS12, CFAP206, PDCD6, PCSK7, SORT1, MANBA, PCBD1, TPD52L2, MRPS2, CPLANE1, CHRNG, LOC652276, XRCC2, SACK1D, C10orf55, GMFB, MAP4K5, CD58,
SNORD2, CCDC87, EXO1, ICAM5, AKAP8, SYNRG, TRAPPC3, MZB1, DGAT1, SAA1, NAA80, PRORP, IER3, SLC7A6, SMARCD1, HYCC1, METTL26, MIR93, UVSSA, CATSPERD, MUL1, ATXN7L3, PHLDB3, ADRB1, MCRS1,
ZNF296, PHF1, LOC100289230, GTSE1, SLC15A4, SP3, FOXS1, TTF1, KDM4A, MMP25, MELTF-AS1, HILPDA, H2BC3, TRAF3IP2-AS1, HUS1, GOT2, SND1, CNPY2, ST8SIA1, TMED5, DNAJC24, IWS1, MEF2D, PLBD2, CHRAC1,
RALGDS, CEP57, SNORD36A, ISY1-RAB43, GSTA4, CEP104, RPL32, NOL7, NDUFAB1, NOP2, MOCOS, IPO9, KIAA0753, UTP3, OSBPL8, TMX2, TXNDC5, SPECC1L, SNORD1A, RBM33, C1orf198, SNRPD1, UBE2L6, ZNF256, POLR2L,
EP300, CALM3, PPRC1, BANP, WDR54, CPSF4, TMEM255A, NDUFS8, CUEDC1, ADD1, MIDN, FAAP100, SKA1, NXT1, QTGAL, OLA1, FAM120C, MCM10, LNP1, CAMKK2, LRTOMT, APLF, ARID3B, ATG16L1, ELK1,
CBR1, RPS6, MRPS10, TVP23B, GOLGA1, SEC31A, SMG7, PTBP3, NOP10, SNAI3, FZD1, PHB2, NANP, BCAP29, KCNMB4, TMEM243, IRGQ, C1orf216, KIFAP3, OSBPL9, TRMT11, FGFR1OP2, HOXC4, MSH3, HSPA2,
PAK1, TCL1A, RSRP1, TADA3, NUDCD3, SAMD14, NLN, PEX6, DNMT1, SOAT2, CYB5R4, PARL, TIMM44, NEIL2, PSPH, ABI1, WDR5, STRADB, LRGUK, GRHPR, HEBP2, ATP6V0E2, DYNC2H1, DCDC1, RANGAP1,
DICER1, COQ2, NDUFS4, EIF3G, PIDD1, MMACHC, PPP3CB, PRKD2, APOE, H3C12, MTMR4, SNORD27, WNK1, PRND, ERCC6, GALK2, STK3, NAA20, TECPR2, TGFBR1, MAGOHB, INTS5, MIR19A, MAP1LC3B2, ATP6V0E1,
MSANTD4, OXSR1, HARBI1, UBN2, LETM2, ZNF226, NBPF1, BCAR1, CCDC167, TCEANC2, TECPR1, NIPA1, ATP5F1A, QSER1, MYO1G, MIR4659B, INTS4, NFRKB, CD2BP2, VPS25, MCFD2, POU6F1, PAOX, AJM1, RPL23AP53,
ZDHHC17, C2orf69, SLC35B3, BCL2L11, ITGB7, PACSIN2, CERCAM, RABAC1, CBX8, GTPBP10, SRFBP1, E2F2, EIF4A2, ERCC5, TCF7, PCDH1, SNX19, TXNDC15, B3GNT1, IZUMO4, FLJ45079, KLHL28, NMNAT1, HAS3, DNAJC25,
SLC71A1, CCDC43, EIF3F, LOC100506083, SREBF2, LMNA, MIR4678, TINF2, FLT3LG, CPSF3, CMSS1, BICRA, PELI3, ODC1, CENPE, GOLGA8B, ASMTL-AS1, OSBPL2, ZFPL1, MRPL14, METTL25B, UBE2C, PRADC1, LYRM9, RCC2,
C8orf33, TCTA, PIP5K1B, YTHDF1, NCOR2, TXLNB, GDAP1, CAPRIN2, IREB2, CMTM3, CEP135, GCH1, PFDN2, ZFYVE27, LOC100507250, CCDC134, MADD, RPS9, ESD, SNN, IPMK, RLIM, RASSF4, TOMM40, PET100,
CCDC102B, SLC25A16, WDR82, PIGF, CFAP210, SNORD58B, COG2, FKBP2, H4C4, MIR3189, FEZ2, RNASET2, ZNF385A, WFDC3, TOPORS, CAMK1D, COQ7, GNL2, ITPK1-AS1, BTN2A2, PTPN22, LAMTOR4, FBXO42, PRR14L, ENTREP3,
POLR2I, HIP1R, EEF1B2, TBC1D10C, TLE4, KLHL20, TMED10, RNF185, EPS15, STK33, GADD45A, IL6ST, KCNQ1OT1, DYRK2, PEA15, MIR3155B, IFNAR1, UBE3D, PAFAH1B2, BSG, GLB1L, NUBP1, PCK2, ZNF264, PLD3,
DRAM1, RPL23AP7, S100A11, HCRT, DCTD, FASN, MNMIP1, IL7, SLC6A6, CC2D1A, WDR35, HLCS, ATM, MIER3, ZFP69, CEP97, PHF7, AGBL2, CRIP3, SYTL3, POLL, ARL6IP1, LACTB, IPO7, SCAI,
TULP3, BLNK, GADD45GIP1, MIR23AHG, DDX55, MLX, PROCA1, MAP1S, HERC4, CCDC107, DNAJC28, XPNPEP3, LOC100507156, NDUFAF6, NDUFS3, TMEM17, RND2, IARS1, GPATCH8, SEC11C, RPS21, TM9SF3, WASF2, LANCL2, CDK14,
EIF4EBP2, PPARGC1B, PRSS27, ARL14EP, FBXW9, SLC16A10, GFUS, BLVRA, FAM221B, VMP1, SWAP70, MIR3945, ARF3, AKAP11, LSM14B, WDR87, KLHL26, CYC1, ATP6V1D, PNLDC1, GALK1, JPH4, FOXJ3, RBM3, EXD3,
CMTM6, DXO, ZCCHC10, TMEM177, MED25, TIMM17A, QPCTL, CST3, NAPB, HIF1A-AS2, PCF11, OGFOD2, ABCB9, URB1-DT, KRT10-AS1, MIER1, PLAA, SLC5A6, SLC25A17, CLCN2, PIK3R5, RNF44, ENKD1, TBCB, TMEM41A,
ATG14, EPB41L4A-AS1, MED21, CNNM4, PHYKPL, PLEKHO2, MRI1, C18orf32, INTS9, PRKAB1, C9orf85, IMMP2L, VTI1A, SS18, FGF9, WWOX, EFCAB7, C19orf12, UBE2M, NSUN4, ACO2, ZNF14, STAT2, MIER2, CUL9,
MYG1, PDXDC1, NR4A2, EP400P1, GABARAP, HMG20A, PGAP2, SEC24D, DUSP5, GLTPD2, TEX14, NME1, MGC72080, JADE1, MIR3649, TRAPPC14, FTO, ALDH16A1, RPS27, MFNG, KPTN, ADAM9, CTNNBIP1, HARS2, BCL11A,
CCR5, SMAP1, DPF2, H3C3, ARMCX5-GPRASP2, TOMM22, ZNF142, DQX1, DKC1, IL10, USP4, COQ3, PPP1R8, MATR3, LOC389247, SMC5, RTL8C, FAM78A, IL32, TMEM147, CRIPT, ALG10B, NUP214, CLDN5, ATG2B,
AKAP9, PICK1, RNF6, FAM174A, TNFAIP8, PMEL, GEMIN5, LOC100268168, DDX59, ORMDL3, SNORA68, SNORA80B, RTN4, ZMYM3, NUDT7, LSM7, LMTK2, DHRS7, NCR2, LINGO3, PGGT1B, CKLF, ATF6, ICAM2, TMCO4,
LOC339874, SLC39A1, SNX4, MAP3K13, MIR1260B, ETV3, SHROOM1, FER, SDCBP, SASS6, NFATC4, CBLN3, GNAI2, SNORA52, CCNC, LUZP1, TREX1, ABHD12, MIR4453HG, MSI2, LRRC27, NR6A1, CCDC137, NFX1, CRTC1,
LINC02716, METAP1D, MRPL45P2, MIR24-2, TAF10, C18orf54, PPP2R5C, TMEM63C, KCTD20, RAP2A, SAR1A, ENSA, SARM1, PIEZO1, TTLL3, INO80, HYAL2, IFT81, IQCB1, MIGA1, DAP, SLC29A1, SFN, LLGL2, ZNF250,
PDE6D, PANX1, RNF114, BRCA1, KAT6A, RNF170, RBM38, NEK6, MIR4434, ICE1, EFR3B, FCRLB, CKS2, TASL, RPS8, SNORD28, RARS1, STARD5, MIR4466, ABCB10, TP53RK, ANO9, CEBPE, GADD45G, BMPR2,
FAM114A1, MELTF, CDC42SE1, ISL2, NOXO1, CD200R1, MIR1915, NOC2L, MRPL46, GPR3, LY75-CD302, RAD17, CEACAM21, NOXA1, TCAF1, PGBD4, ARSA, MIR193B, TNPO1, DGKA, CLDND1, OSR2, DDX41, ANTKMT, C9orf163,
BCL9, LOC100128164, CENPA, GRN, LOC644961, PURA, SCARB2, TMEM260, SNORD38B, BRD7, MICAL3, AMER1, LRRC40, VPS37C, MRPL44, H2BC12, ENTPD3-AS1, CATSPERG, IFT20, DYNLRB1, OTUD5, LRRC47, TRAPPC4, RNF166, ZNF341,
COPRS, NABP2, RPLP2, MAD2L1, SERTAD2, PAQR4, DNAJC13, NIT1, CNOT1, XPO5, RIC8B, GPR63, RPAIN, MIR4449, SQLE, ERCC8, RNF167, PER2, PRR14, PRPF39, LRRC8C, TTLL9, GUSBP5, RAB40B, DGCR8,
TM2D2, COX7A2, RCOR1, FAM167B, AMH, XPA, GNPNAT1, SEC22C, UCK2, RTKN, NDUFA11, VWA8, GABPB1, SHISA3, KLHDC8B, PGGHG, PBXIP1, PNN, LRRC28, NRF1, UFSP1, GTF2H5, CCDC152, LMLN, CHMP2A,
EEF1E1-BLOC1S5, NDRG3, TGIF2, NDFIP2, ZC3H4, CHMP1A, BAD, AGO4, CCDC74A, RPAP1, GLS2, CATSPERE, MTRF1, PRPF19, MED22, PLCB3, PPP2R3B, TRAPPC9, HNRNPH3, RNASEK, PSMA5, UBE2R2, LENG1, C17orf100, MRPL36,
MICOS13, USP5, BSN, NGDN, ANAPC13, MIR3677, BAX, TRIM56, GNPTG, EEF1D, SAP130, MAD2L1BP, WDR45, YTHDC2, STARD4, BBS12, SNX3, WAC, PSMB6, PAFAH1B1, TMCC1, DBNL, HHAT, RAF1, GLDC,
HACD3, TSNAX, SMC3, WASL, MEF2B, SVIP, RAB11A, FERMT3, GLOD4, MIR4530, CMTR1, GTF3C5, LSM6, RFC1, MEST, BICD1, TBC1D20, PAPOLA, DRC10, TNFAIP3, PABIR3, NAT10, MYPOP, ATP2B4, SMAD1,
CERS6, MYO19, ASNSD1, TMEM70, ST3GAL2, TBX21, PVRIG, NT5DC1, CLN8, RBAK, PDLIM1, BTF3L4, ARK2N, GIMAP1, MSL3, APH1A, ATP7A, DYNLRB2, SHQ1, GEN1, MYH9, SEC63, SKA3, MORC2, SCRIB,
PELP1, ZNF17, SRGN, PTPN9, MVP, NPAT, ITGB2, COX16, TRMT10B, TP53BP1, PPM1B, SEC23A, SLC35E1, ASCC2, CD68, KLHL21, WBP1L, DAPP1, RNASEL, S1PR2, TXNDC12, CTTN, PVT1, MIR223, KIAA1958,
PCYT1A, PLCB2, EHD1, ZBTB7B, LOC100506207, NME2, CIMAP1B, MYO1F, TMEM37, STIM1, FAM91A1, RNF19A, ARHGAP10, CD83, LTO1, MARCHF9, CCT6B, LOC284648, UQCRH, TIFA, DHX38, OPN1SW, KRIT1, SMAD2, COQ10B,
C20orf96, MIR4515, DNAAF10, SNAPIN, ZEB1-AS1, NETO2, TWNK, ZNF286A, GLE1, CARINH, SERP1, TMSB4X, ACTR1A, DUS3L, ASB7, MBTPS2, MIR1915HG, KLHL7, AGER, TRIM28, DCAF1, APEH, SLC19A1, TMEM154, NAGA,
USO1, ASTE1, SLC41A2, ACOX1, CCDC124, LGALS8-AS1, MGAT1, PTDSS2, PTDSS1, CD160, TTYH2, CCNF, CHST12, LOC113230, DPY30, SRC, SNHG7, CTSW, SWI5, GGH, GLRX5, CPSF2, HDDC3, PPP1R2, BTF3,
SANBR, XRCC4, TICRR, SLC12A8, RNASEH2A, SNORA17B, XPC, BICDL3P, TUFM, PTPMT1, EBF1, CMPK2, SNAP23, LSG1, MAP7, RBM15B, GSTM1, MSH2, TLDC2, SFT2D3, CEP192, SPRING1, MYLK-AS1, MIR196A1, H6PD,
NOD2, SGCB, ASB6, SKAP1, PMPCB, CD300A, SLC39A8, EMC6, LRFN3, H2BC17, NHLRC1, CRYM, HLA-L, PLK4, IFT172, CHP1, INTS10, HCG25, TUBGCP2, TIA1, TBL1X, INTS14, RILPL2, ENO1-AS1, CENPL,
RPUSD2, USP40, ATXN7, CBX1, STAG3L2, ACCS, DHCR24, SNORA26, CR1, TAOK2, EMP3, NUSAP1, MPDU1, SIK1, TMEM141, FUNDC2, STIMATE, CPLANE2, LRRC45, PGLS, MIR3187, AHSA1, SYNGR1, NECAP2, DARS1,
CEP72, RTTN, LRRC34, BCAT2, KCTD12, CIRSR, PEDS1, RPS15, HIC1, MARCHF6, SNORD10, AKAP5, PSAP, DDX19B, PTK2, F2RL3, MOGAT2, MPZL3, PLPBP, ZFP14, SCRN2, PBRM1, ELOB, CCDC171, BRD3OS,
ARHGAP9, HJURP, NOP9, NR2F6, DNAI4, IARS2, RDM1, IPPK, IL23A, NTAN1, CALHM6, TAF12, ZNF417, SNRNP70, SH2D4B, TMEM82, CKAP2, BRF2, EVL, CEP112, LOC100499194, CCNT1, TXN2, ZFAND2A, TMEM250,
CHST10, INAVA, TIGD4, STPG4, PRICKLE4, PNRC1, E2F4, GRSF1, VSIR, EED, H2BC14, CBY2, TCFL5, SLC26A11, HPD, ULK2, OIP5-AS1, AICDA, CNOT9, PKN2, GPR176, IDH1, SNORD59B, GLRX3, IMP4,
SERINC1, PPIL4, NLRC3, NDUFB1, RAP1B, POLD3, ZFP91, DYNC1LI1, PAK4, LOC400927, CPT1A, HIKESHI, RSRC1, C20orf203, PDZD7, MIR200C, UBR4, ACSL5, DUSP4, CITED2, ARAF, MTPN, COQ6, MIR4749, ZC3H11A

Link: http://www.ncbi.nlm.nih.gov/gene/57504
